regulation of protein targeting
Rattus norvegicus, Gene Ontology annotations

Any process that modulates the frequency, rate or extent of protein targeting.

Identifier: GO:1903533
Parent terms: is a regulation of establishment of protein localization
Regulates: regulates protein targeting
Child terms with annotated genes: regulation of protein targeting to membrane (43)
Aspect: biological process
Evidence codes: IDA direct assay; IMP mutant phenotype

Genes annotated directly (2):
- Ank3 (ankyrin 3): involved in, IMP PMID:18094255
- Nucb1 (nucleobindin 1): involved in, IDA PMID:19497050

Further genes annotated to more specific terms (42):
- Actr3 (actin related protein 3)
- Akt2 (AKT serine/threonine kinase 2)
- Arpc2 (actin related protein 2/3 complex, subunit 2)
- C2cd5 (C2 calcium-dependent domain containing 5)
- Cacnb3 (calcium voltage-gated channel auxiliary subunit beta 3)
- Ccl2 (C-C motif chemokine ligand 2)
- Cdk5 (cyclin-dependent kinase 5)
- Cdk5r1 (cyclin-dependent kinase 5 regulatory subunit 1)
- Cemip (cell migration inducing hyaluronidase 1)
- Chp1 (calcineurin-like EF-hand protein 1)
- Cib1 (calcium and integrin binding 1)
- Dmtn (dematin actin binding protein)
- Erbb2 (erb-b2 receptor tyrosine kinase 2)
- Fam115e (family with sequence similarity 115, member E)
- Fyn (FYN proto-oncogene, Src family tyrosine kinase)
- Gdi1 (GDP dissociation inhibitor 1)
- Grin2a (glutamate ionotropic receptor NMDA type subunit 2A)
- Hpca (hippocalcin)
- Hras (HRas proto-oncogene, GTPase)
- Inpp5k (inositol polyphosphate-5-phosphatase K)
- Itgam (integrin subunit alpha M)
- Itgb1bp1 (integrin subunit beta 1 binding protein 1)
- Kcnb1 (potassium voltage-gated channel subfamily B member 1)
- Kcne1 (potassium voltage-gated channel subfamily E regulatory subunit 1)
- Mief1 (mitochondrial elongation factor 1)
- Mief2 (mitochondrial elongation factor 2)
- Mtcl1 (microtubule crosslinking factor 1)
- Myo1c (myosin 1C)
- Ogt (O-linked N-acetylglucosamine (GlcNAc) transferase)
- Pak1 (p21 (RAC1) activated kinase 1)
- Pdzk1 (PDZ domain containing 1)
- Prnp (prion protein)
- Slc1a1 (solute carrier family 1 member 1)
- Stom (stomatin)
- Tcaf1 (TRPM8 channel-associated factor 1)
- Tcaf2 (TRPM8 channel associated factor 2)
- Tent2 (terminal nucleotidyltransferase 2)
- Usp17l8 (ubiquitin specific peptidase 17 like family member 8)
- Usp17la (ubiquitin specific peptidase 17-like A)
- Usp17la2 (ubiquitin specific peptidase 17-like a2)
- Usp17lh (ubiquitin specific peptidase 17 like H)
- Vamp7 (vesicle-associated membrane protein 7)
